Organism: Homo sapiens
Source: TISSUES (Jensen lab), knowledge channel; confidence from 1 to 5
Aspect: BrendaTissueOBO

Genes annotated directly: confidence 4, UniProtKB-RC (8):
- ELMO2
- CES4A (carboxylesterase 4A)
- IFT88 (intraflagellar transport 88)
- PRXL2B (peroxiredoxin like 2B)
- ZNF512 (zinc finger protein 512)
- APCDD1 (APC down-regulated 1)
- PUDP (pseudouridine 5'-phosphatase)
- PRMT8 (protein arginine methyltransferase 8)

Term: neuroepithelioma cell
A rare type of neuroepithelial tumor, usually found in the brain or retina, composed of primitive neuroepithelial cells lining the tubular spaces.
Identifier: BTO:0002372
